Organism: Homo sapiens
Source: Harmonizome dataset Pathway Commons Protein-Protein Interactions
Set type: interacting protein
Association: protein-protein associations from low-throughput or high-throughput protein-protein interaction data
Measurement: association by data aggregation

Genes (1032):
ABCF1, ABT1, ACACA, ACLY, ACOT9, ACTB, ACTBL2, AGBL1, AGO1, AGO3, AHCY, AHNAK, AIFM1, AIMP1, AIMP2, AKAP1, AKAP8, ALB, ALDH3A2, ALPP, ALYREF, AMPD1, ANP32A, ANP32B, ANXA2,
AP2A1, AP2M1, APEX1, API5, ARG1, ARID1B, ARNT, ARRB1, ASCC3, ASF1A, ASPH, ATAD3A, ATG3, ATG4B, ATG7, ATP1A2, ATP5F1A, ATP5F1B, ATP5F1C, ATP5F1D, ATP5PB, ATP5PD, ATXN2, ATXN2L, BAG4,
BARD1, BCAS2, BCKDHA, BCLAF1, BEND3, BMI1, BMPR2, BMS1, BRIX1, BYSL, C18orf32, C1QBP, C8orf33, CAD, CALR, CAND1, CAPRIN1, CAPZA1, CAPZB, CAVIN1, CAVIN3, CBR3, CBS, CBX8, CCAR1,
CCDC124, CCDC86, CCT2, CCT3, CCT4, CCT5, CCT6A, CCT7, CCT8, CDC42, CDC5L, CDK1, CDK2, CDK2AP1, CHAMP1, CHCHD1, CHCHD2, CHD4, CHD8, CHLSN, CIRBP, CKAP4, CKAP5, CKB, CLK3,
CLPB, CLTC, CLTCL1, CMAS, CNN3, CNP, COA6, COXFA4, CPS1, CPSF1, CPSF2, CPSF6, CPSF7, CPT1A, CRY1, CRY2, CSDE1, CSNK2A1, CSNK2A2, CSNK2B, CSTB, CSTF3, CTCF, CTPS1, CTSA,
CUL3, CWC22, CWF19L1, DAP3, DARS1, DAZAP1, DBR1, DCAF1, DDA1, DDB1, DDB2, DDOST, DDRGK1, DDX1, DDX17, DDX18, DDX21, DDX23, DDX24, DDX27, DDX28, DDX39B, DDX3X, DDX46, DDX47,
DDX5, DDX50, DDX54, DDX55, DDX56, DDX6, DGAT2L7P, DGKZ, DHCR24, DHRS2, DHX15, DHX16, DHX30, DHX38, DHX57, DHX9, DIMT1, DKC1, DNAAF4, DNAJA1, DNAJC10, DNAJC13, DNAJC9, DPY30, DRG1,
DSP, DUS3L, DUT, DYNLL1, EBNA1BP2, ECPAS, EEF1A1, EEF1A2, EEF1B2, EEF1D, EEF1G, EEF2, EFTUD2, EHHADH, EIF1B, EIF2S1, EIF2S2, EIF2S3, EIF3A, EIF3B, EIF3C, EIF3CL, EIF3D, EIF3E, EIF3F,
EIF3G, EIF3H, EIF3I, EIF3K, EIF3L, EIF3M, EIF4A1, EIF4B, EIF4E, EIF4EBP3, EIF4G1, EIF4H, EIF5A, EIF5B, EIF6, ELAVL1, EMD, EMG1, EML4, ENO1, ENO2, EP300, EPB41L1, EPPK1, EPRS1,
ERH, ESCO2, ESF1, ESYT1, ESYT2, EWSR1, EXOSC1, EXOSC10, EXOSC2, EXOSC3, EXOSC4, EXOSC5, EXOSC6, EXOSC9, FAF1, FAM110A, FAM110B, FAM120A, FAM151B, FAR1, FARP1, FARSB, FASN, FASTKD2, FAU,
FBL, FBXO6, FEN1, FGFBP1, FIP1L1, FLCN, FMR1, FN1, FNIP1, FNTA, FTSJ3, FUBP1, FUBP3, FUS, FXR1, G3BP1, G3BP2, GABARAP, GABARAPL2, GADD45GIP1, GAPDH, GAPVD1, GAR1, GATAD2B, GEMIN5,
GFAP, GLA, GMPPA, GNL2, GNL3, GPATCH4, GPC4, GPC6, GPI, GPKOW, GRSF1, GRWD1, GSTP1, GTF2I, GTF3C1, GTF3C2, GTF3C3, GTF3C4, GTF3C5, GTPBP1, GTPBP10, GTPBP4, GUF1, H1-0, H1-1,
H1-10, H1-2, H1-3, H1-4, H1-5, H2AC4, H2AJ, H2AZ2, H2BC1, H2BC12, H2BC13, H2BC15, H2BC21, H2BC3, H3-3A, H3C2, H4C6, HACD3, HADHA, HADHB, HARS2, HAT1, HBA2, HDAC1, HDAC2,
HDGF, HDLBP, HELZ, HEXIM1, HEXIM2, HKDC1, HLA-B, HLF, HMGB1, HMGB2, HMGB3, HMGN5, HNF4A, HNRNPA0, HNRNPA1, HNRNPA2B1, HNRNPA3, HNRNPAB, HNRNPC, HNRNPD, HNRNPDL, HNRNPF, HNRNPH1, HNRNPH2, HNRNPH3,
HNRNPK, HNRNPL, HNRNPLL, HNRNPM, HNRNPR, HNRNPU, HNRNPUL2, HP1BP3, HPRT1, HPSE, HS2ST1, HSD17B10, HSD17B4, HSDL2, HSP90AA1, HSP90AA2P, HSP90AB1, HSP90B1, HSPA1B, HSPA1L, HSPA4, HSPA5, HSPA6, HSPA7, HSPA8,
HSPA9, HSPD1, HSPE1, HSPH1, IARS1, IFI16, IGF2BP1, IGF2BP2, IGF2BP3, IK, ILF2, ILF3, IMP3, IMPDH2, INTS10, INTS12, INTS13, INTS14, INTS15, IPO5, IQGAP1, IRF2BPL, ITCH, KARS1, KBTBD6,
KCNH2, KCTD12, KDM1A, KEAP1, KHDRBS1, KHSRP, KIF20B, KIF2A, KIFC1, KPNA2, KPNB1, KRI1, KRR1, KRT1, KRT10, KRT13, KRT14, KRT16, KRT2, KRT24, KRT5, KRT6C, KRT71, KRT75, KRT9,
KYAT3, LAMA5, LAMTOR3, LARP1, LARP4, LARS1, LBR, LGALS3BP, LGMN, LIG3, LIN28A, LLGL1, LRPAP1, LRPPRC, LRRC47, LRRC59, LSM14A, LSM2, LTV1, LUC7L, LUC7L2, LUC7L3, LYAR, MAGT1, MAMDC2,
MAP3K14, MAP4, MARCKS, MARK2, MARS1, MATR3, MCAT, MCC, MCM3, MCM4, MCM5, MDH2, ME2, MEIS1, MICU1, MICU2, MIF, MOGS, MOV10, MPHOSPH10, MPP2, MRM1, MRPL12, MRPL15, MRPL17,
MRPL18, MRPL19, MRPL24, MRPL32, MRPL37, MRPL38, MRPL39, MRPL40, MRPL41, MRPL44, MRPL47, MRPL48, MRPL50, MRPL52, MRPL9, MRPS12, MRPS14, MRPS15, MRPS16, MRPS17, MRPS18B, MRPS2, MRPS22, MRPS23, MRPS26,
MRPS27, MRPS28, MRPS31, MRPS34, MRPS35, MRPS7, MRPS9, MRTO4, MSH6, MTDH, MTFMT, MTHFD1, MTREX, MYBBP1A, MYH10, MYL12A, NAA38, NACA, NACA4P, NAP1L1, NARS1, NASP, NAT10, NBN, NCAPD3,
NCOA7, NCOR2, NEDD4, NEK9, NELFA, NELFB, NELFCD, NELFE, NFIL3, NIP7, NIPSNAP1, NIPSNAP2, NKRF, NME1, NME2, NME2P1, NMT1, NOA1, NOC2L, NOC3L, NOC4L, NOLC1, NOM1, NONO, NOP14,
NOP16, NOP2, NOP53, NOP56, NOP9, NPM1, NQO2, NSMAF, NSUN2, NUCLEOLIN, NUDT1, NUDT16L1, NUDT21, NUFIP2, NUP210, NUP88, NXF1, OBSL1, OGA, OGDH, P4HB, PABPC1, PABPC4, PABPN1, PARP1,
PBXIP1, PCBD1, PCBP1, PCGF1, PCGF2, PCGF3, PCGF5, PCGF6, PDCD11, PDHB, PDIA6, PDXK, PECR, PEG10, PEG3, PER1, PER2, PES1, PFN1, PGAM5, PGD, PGGT1B, PGK1, PHC2, PHF5A,
PINX1, PIP4K2A, PKM, PKP3, PLAA, PLCD3, PLK1, PLOD1, PLRG1, PML, PNO1, PNPLA6, POFUT2, POLD1, POLDIP2, POLDIP3, POLR1A, POLR1B, POLR1C, POLR1G, POLR2A, POLR2B, POLR2C, POLR2E, POLR2H,
POLR2I, POLR3A, POLR3B, POLR3C, POLR3D, POLRMT, POP1, POP5, PPA1, PPAN, PPIA, PPP1CA, PPP1CB, PPP1CC, PPP1R10, PPP2CA, PPP2R1A, PPP2R2B, PRDX1, PRDX2, PRDX3, PRDX4, PRH2, PRKAA1, PRKAB1,
PRKAG1, PRKCI, PRKCZ, PRKDC, PRMT1, PRP4K, PRPF19, PRPF3, PRPF4, PRPF6, PRPF8, PRRC2C, PSIP1, PSMB1, PSMC4, PSME3, PSPC1, PTBP1, PTCD3, PTRH2, PUF60, PUM3, PUS1, PUS7, PWP1,
PWP2, PYCR3, PYM1, QARS, RAB3GAP2, RACK1, RAN, RANBP6, RANBP9, RANGAP1, RARS1, RBBP4, RBM10, RBM14, RBM15, RBM17, RBM19, RBM26, RBM28, RBM3, RBM33, RBM39, RBM42, RBMS2, RBMX,
RBMXL2, RCBTB1, RCC1, RCC2, RCN2, RFC1, RFC4, RFC5, RING1, RIOK2, RLF, RNF168, RNF169, RNF2, RNF4, RNMT, RO60, RPA1, RPA2, RPA3, RPF2, RPL10, RPL10A, RPL10L, RPL11,
RPL12, RPL13, RPL14, RPL15, RPL17, RPL18, RPL18A, RPL19, RPL21, RPL22, RPL23, RPL23A, RPL24, RPL26, RPL26L1, RPL27, RPL27A, RPL28, RPL29, RPL3, RPL30, RPL31, RPL32, RPL34, RPL35,
RPL35A, RPL36, RPL37A, RPL38, RPL4, RPL5, RPL6, RPL7, RPL7A, RPL7L1, RPL8, RPLP0, RPLP1, RPLP2, RPN1, RPP30, RPS10, RPS11, RPS12, RPS13, RPS14, RPS15, RPS15A, RPS16, RPS17,
RPS18, RPS19, RPS2, RPS20, RPS23, RPS24, RPS25, RPS26, RPS27, RPS27L, RPS28, RPS29, RPS3, RPS3A, RPS4X, RPS4Y1, RPS5, RPS6, RPS7, RPS8, RPS9, RPSA, RRP1, RRP12, RRP1B,
RRS1, RSL1D1, RTCA, RTCB, RTRAF, S100A8, SACK1H, SART1, SART3, SCAF4, SDAD1, SDHA, SDHB, SEC23A, SEC23B, SEC24A, SEC24B, SEC24C, SERBP1, SET, SETD2, SF3A1, SF3A3, SF3B1, SF3B2,
SF3B3, SF3B4, SF3B5, SFPQ, SGPL1, SIN3A, SIRT7, SKIC3, SKIC8, SLC1A3, SLC25A3, SLC25A4, SLC25A5, SLC25A6, SLC27A2, SLC3A2, SLIRP, SLK, SLTM, SMAD6, SMARCB1, SMARCC1, SMC3, SMNDC1, SMU1,
SMURF2, SND1, SNRNP200, SNRNP70, SNRPA, SNRPA1, SNRPB, SNRPB2, SNRPC, SNRPD1, SNRPD2, SNRPD3, SNRPE, SNRPG, SNU13, SNX24, SOX15, SPAG9, SPATS2L, SPTAN1, SQSTM1, SREK1, SRP14, SRP9, SRPK1,
SRPRA, SRPRB, SRRM2, SRSF1, SRSF10, SRSF11, SRSF2, SRSF3, SRSF4, SRSF5, SRSF6, SRSF7, SRSF9, SSB, SSBP1, SSR1, SSR4, SSRP1, STAU1, STBD1, STOM, STOX2, STRAP, SUB1, SUMO1,
SUMO2, SUMO3, SUPT16H, SUPT4H1, SUPV3L1, SYNCRIP, SYNE1, TAF15, TAGLN2, TARBP2, TARDBP, TARS2, TBC1D15, TCEAL1, TCP1, TECR, TEFM, TEX10, TFAM, TFB2M, TFG, TFPI, THBS1, THOC6, THRAP3,
TIA1, TIAL1, TICAM2, TIMM50, TJP1, TJP2, TKT, TMED1, TMED10, TMED2, TMED7, TMED9, TMEM109, TMEM160, TMEM177, TMEM214, TMPO, TNRC6B, TOP1, TOX4, TPI1, TRA2A, TRAP1, TRIM11, TRIM28,
TRMT112, TRMT2A, TRMT6, TRMT61A, TSLIG3A, TSLIG3B, TSN, TSR2, TUBA1A, TUBA1C, TUBA4A, TUBB, TUBB1, TUBB2A, TUBB4B, TUFM, TXN, U2AF1, U2AF2, U2SURP, UBA2, UBA52, UBAC2, UBAP2L, UBB,
UBC, UBE2O, UBR1, UBR4, UBR5, UFL1, UNC80, USP10, USP11, USP34, USP39, USP7, USP9X, UTP14A, UTP23, UTP3, VARS2, VIM, VPS13B, VPS16, WBP2, WDFY3, WDR26, WDR36, WDR5,
WDR77, WWP1, WWP2, XRCC5, XRCC6, XRN2, YAE1, YBEY, YBX1, YBX3, YES1, YTHDC2, YTHDF2, YWHAE, YWHAQ, YWHAZ, ZBTB33, ZC3H11A, ZC3H15, ZC3H4, ZC3HAV1, ZC3HAV1L, ZCCHC3, ZFP91, ZFR,
ZNF106, ZNF326, ZNF510, ZNF717, ZNF787, ZNHIT6, ZRANB2

Set: TSR1
TSR1, 20S rRNA accumulation, homolog (S. cerevisiae).  (NCBI Entrez Gene Database, 55720)
Link: http://www.ncbi.nlm.nih.gov/gene/55720
